SNT1 (Saccharomyces cerevisiae): relations recorded in curated interaction databases

SNT1 interacts with ART5 (IntAct) [PMID 17559233]; ATG13 (IntAct) [PMID 17559233]; CCR4 (BioGRID) [PMID 29158339]; CCT8 (IntAct) [PMID 19536198]; CDC25 (IntAct) [PMID 17559233]; CDH1 (IntAct) [PMID 17559233]; HLR1 (IntAct) [PMID 17559233]; LRE1 (IntAct) [PMID 17559233]; LSP1 (IntAct) [PMID 17559233]; MAF1 (IntAct) [PMID 17559233]; MCM10 (IntAct) [PMID 17559233]; MHP1 (IntAct) [PMID 17559233]; MKS1 (IntAct) [PMID 17559233]; NPR1 (IntAct) [PMID 17559233]; PEF1 (IntAct) [PMID 17559233]; PTK1 (IntAct) [PMID 17559233]; PTK2 (IntAct) [PMID 17559233]; RAI1 (IntAct) [PMID 17559233]; RBL2 (IntAct) [PMID 17559233]; RCN2 (IntAct) [PMID 17559233]; ROD1 (IntAct) [PMID 17559233]; RPS3 (IntAct) [PMID 17559233]; SAP1 (IntAct) [PMID 17559233]; SEC63 (IntAct) [PMID 19536198]; SLX4 (IntAct) [PMID 17559233].
SNT1 interacts with SND1 (IntAct) [PMID 17559233]; SSA1 (IntAct) [PMID 17559233, 19536198]; SSA2 (IntAct) [PMID 16429126, 17559233, 19536198]; SYT1 (IntAct) [PMID 17559233]; UTP6 (IntAct) [PMID 17559233]; XBP1 (IntAct) [PMID 17559233].
SNT1 is affected by zinc(2+) (IntAct) [PMID 14681455].